Organism: Homo sapiens
Source: Gene Ontology annotations
Aspect: biological process
Evidence codes: IBA biological aspect of ancestor; IDA direct assay; IEA electronic annotation; NAS non-traceable author statement; TAS traceable author statement

Genes annotated directly (15):
- GALNT18 (polypeptide N-acetylgalactosaminyltransferase 18): involved in, IDA PMID:22186971; IEA
- GALNT13 (polypeptide N-acetylgalactosaminyltransferase 13): involved in, IDA PMID:22186971; TAS; IEA
- POMGNT1 (protein O-linked mannose N-acetylglucosaminyltransferase 1 (beta 1,2-)): involved in, IDA PMID:27493216; IBA
- XXYLT1 (xyloside xylosyltransferase 1): involved in, IBA; IEA
- GALNT1 (polypeptide N-acetylgalactosaminyltransferase 1): involved in, IDA PMID:22186971; IDA PMID:9295285; TAS; IEA
- GCNT1 (glucosaminyl (N-acetyl) transferase 1): involved in, IDA PMID:1329093; TAS; IEA
- GALNT3 (polypeptide N-acetylgalactosaminyltransferase 3): involved in, IDA PMID:16638743; IDA PMID:31932717; IDA PMID:9295285; TAS; 1 more
- GALNT10 (polypeptide N-acetylgalactosaminyltransferase 10): involved in, IDA PMID:18562306; IDA PMID:19460755; TAS; IEA
- GALNT2 (polypeptide N-acetylgalactosaminyltransferase 2): involved in, IDA PMID:18562306; IDA PMID:9295285; TAS; IEA
- GALNT17 (polypeptide N-acetylgalactosaminyltransferase 17): involved in, IEA
- GALNT4 (polypeptide N-acetylgalactosaminyltransferase 4): involved in, IDA PMID:9804815; TAS; IEA
- B3GNT6 (UDP-GlcNAc:betaGal beta-1,3-N-acetylglucosaminyltransferase 6): involved in, NAS PMID:11821425; TAS
- GALNT16 (polypeptide N-acetylgalactosaminyltransferase 16): involved in, IDA PMID:22186971; IEA
- GALNTL6 (polypeptide N-acetylgalactosaminyltransferase like 6): involved in, IDA PMID:22186971; IEA
- GALNT6 (polypeptide N-acetylgalactosaminyltransferase 6): involved in, IDA PMID:31932717; TAS; IEA

Genes annotated directly: involved in, TAS (12):
ST6GAL1 ST3GAL3 ST3GAL4 CHST4 GCNT4 B4GALT5 ST6GALNAC2 ST3GAL1 ST3GAL2 A4GNT GCNT3 ST6GALNAC4

Genes annotated directly: involved in, TAS; IEA (8):
- GALNT11 (polypeptide N-acetylgalactosaminyltransferase 11)
- GALNT12 (polypeptide N-acetylgalactosaminyltransferase 12)
- GALNT14 (polypeptide N-acetylgalactosaminyltransferase 14)
- GALNT15 (polypeptide N-acetylgalactosaminyltransferase 15)
- GALNT5 (polypeptide N-acetylgalactosaminyltransferase 5)
- GALNT7 (polypeptide N-acetylgalactosaminyltransferase 7)
- GALNT8 (polypeptide N-acetylgalactosaminyltransferase 8)
- GALNT9 (polypeptide N-acetylgalactosaminyltransferase 9)

GO term: protein O-linked glycosylation via N-acetylgalactosamine
A glycoprotein biosynthetic process starting with the covalent linkage of an N-acetyl-galactosamine via an alpha-glycosidic bond to the oxygen atom of a serine or threonine side chain in a protein, which can be further elongated with the sequential addition of sugar units resulting in the formation of a protein O-linked glycan.
Identifier: GO:0016266
Synonyms: core O-glycan biosynthetic process; O-glycan processing; protein O-linked glycosylation via N-acetyl-galactosamine
Parent terms: is a protein O-linked glycosylation
